microRNA set: positive regulation of low-density lipoprotein receptor activity (GO:1905599)
Species: Homo sapiens
Database: miEAA, GO Annotations indirect mature

microRNAs (40):
- hsa-miR-1-3p
- hsa-miR-106b-3p
- hsa-miR-1229-3p
- hsa-miR-125b-5p
- hsa-miR-1260b
- hsa-miR-130a-3p
- hsa-miR-130b-3p
- hsa-miR-132-3p
- hsa-miR-133a-3p
- hsa-miR-138-5p
- hsa-miR-149-5p
- hsa-miR-155-5p
- hsa-miR-15b-5p
- hsa-miR-192-5p
- hsa-miR-206
- hsa-miR-20a-5p
- hsa-miR-20b-5p
- hsa-miR-21-5p
- hsa-miR-215-5p
- hsa-miR-218-5p
- hsa-miR-23b-3p
- hsa-miR-27a-3p
- hsa-miR-27b-3p
- hsa-miR-30c-5p
- hsa-miR-328-3p
- hsa-miR-450a-5p
- hsa-miR-484
- hsa-miR-500b-3p
- hsa-miR-503-5p
- hsa-miR-5571-5p
- hsa-miR-577
- hsa-miR-590-3p
- hsa-miR-615-3p
- hsa-miR-649
- hsa-miR-6511a-3p
- hsa-miR-6511b-3p
- hsa-miR-6784-3p
- hsa-miR-6862-3p
- hsa-miR-769-3p
- hsa-miR-877-3p
